Organism: Homo sapiens
Source: Enrichr library Rare Diseases AutoRIF ARCHS4 Predictions
Set type: genes associated with a disease
Resource: https://amp.pharm.mssm.edu/geneshot/

Genes (200):
ABCA1, AC008072.1, ACOX1, ACSL1, ADAM17, ADAP2, ADGRE2, ALPK1, AMPD3, AP002962.1, APOL4, APOL6, ARHGAP21, ARHGAP26, ARHGAP31, ARHGEF11, ARL8B, ASAH1, ASPA, ATP10B, ATP6V1B2, B4GALNT2, BACH1, BCO1, BLOC1S6,
BMP2K, BMPR2, C1QC, C3AR1, C5AR1, CCR1, CD163, CD46, CD63, CD68, CD9, CFAP69, CFLAR, CLCN3, CLEC4E, CLEC5A, CLIP1, CPD, CPEB2, CPEB4, CPQ, CREG1, CSF1R, CTNNB1, CTSB,
CTSL, CTSS, CTSZ, CXCL16, CXCL3, CXCL8, CYB5R4, CYBB, CYP27A1, DDX60L, DENND5A, DIP2B, DMXL2, DNAJC10, DOCK4, EMILIN2, EPB41L3, FBXO15, FCGRT, FCHO2, FER, FLVCR2, FNDC3A, FNDC3B, FNIP1,
FNIP2, FOSL2, FPR3, FRK, FRMD4B, GAS7, GK, GM2A, GNAT1, GNB4, GNS, GPNMB, GPR137B, GPR84, HCK, HEXB, HIF1A, HTRA4, IFI30, IFNGR1, IFNGR2, IL10RB, IL13RA1, IL1RAP, IMPG1,
INTU, IQGAP1, IRAK2, KCNV1, KCTD12, KYNU, LACC1, LACTB, LAMP2, LHFPL2, LILRB2, LILRB4, LIPN, LPGAT1, MAFB, MAP3K2, MBNL2, MEGF9, MITF, MMP9, MS4A7, NAMPT, NCF2, NFE2L2, NINJ1,
NPC1, NPL, NPTN, NUMB, OGFRL1, P2RX7, PFKFB3, PGBD2, PICALM, PILRA, PJA2, PLA2G7, PLAUR, PLD1, PLEKHO2, PLXDC2, PLXNC1, PMP22, PSAP, PSEN1, PTPRE, RAB31, RAPGEF2, RBM47, RGL1,
RGR, RLBP1, RNF13, RNF144B, RNF19B, RP11-455G16.1, RP2, RPAP2, SASH1, SCARB2, SDCBP, SECISBP2L, SGMS2, SHTN1, SIGLEC9, SIRPA, SLC15A3, SLC36A1, SLC37A2, SLC43A2, SLC7A7, SLK, SMPDL3A, SNX13, SOD2,
SORT1, SOS2, SPAG9, SPSB1, SPTLC3, SRD5A1, STARD8, STX12, SULT1B1, SUSD6, TLR2, TLR4, TMBIM1, TMEM127, TMEM45A, TOM1, TPP1, USP12, VSIG4, WASHC4, WDFY3, ZFYVE16, ZFYVE26, ZNF280D, ZNRF2

Gene set: Choroideremia
